GO term: pre-mRNA intronic binding
Species: Canis lupus familiaris
Database: Gene Ontology annotations
Description: Binding to an intronic sequence of a pre-messenger RNA (pre-mRNA).
Identifier: GO:0097157
Synonyms: pre-messenger RNA intronic binding; pre-mRNA intron binding
Parent terms: is a pre-mRNA binding
Child terms with annotated genes: pre-mRNA intronic pyrimidine-rich binding (1)
Aspect: molecular function
Evidence codes: IBA biological aspect of ancestor; IEA electronic annotation

Genes annotated directly (2):
- RBM41 (RNA binding motif protein 41): enables, IBA; IEA
- RNPC3 (RNA binding region (RNP1, RRM) containing 3): enables, IBA; IEA

Genes annotated directly: enables, IEA (6):
- HNRNPL (heterogeneous nuclear ribonucleoprotein L)
- A0A8I3S655
- PRPF8 (pre-mRNA processing factor 8)
- RBM20 (RNA binding motif protein 20)
- HNRNPA2B1 (heterogeneous nuclear ribonucleoprotein A2/B1)
- EP300 (E1A binding protein p300)

Further genes annotated to more specific terms (1):
- ELAVL4 (ELAV like RNA binding protein 4)
